Organism: Homo sapiens
Source: Probes & Drugs

Targets (4):
- CYP2C9 (cytochrome P450 family 2 subfamily C member 9): biochemical pActivity 4.7
- CYP1A2 (cytochrome P450 family 1 subfamily A member 2): biochemical pActivity 4.4
- CYP2C19 (cytochrome P450 family 2 subfamily C member 19): biochemical pActivity 5.0
- CYP3A4 (cytochrome P450 family 3 subfamily A member 4): biochemical pActivity 4.8

Compound: ICI-185282
